Organism: Homo sapiens
Source: Enrichr library Rare Diseases AutoRIF ARCHS4 Predictions
Set type: genes associated with a disease
Resource: https://amp.pharm.mssm.edu/geneshot/

Genes (200):
A1BG, A1CF, A2M, AADAC, ABCB11, ABCB4, ABCC6, ABCG5, ABCG8, ACOT12, ACOX2, ACSM2A, ACSM2B, ACSM5, ADH1A, ADH1B, ADH4, ADH6, AFM, AGT, AGXT, AGXT2, AHSG, AKR1C4, ALB,
ALDH1L1, ALDH4A1, AMBP, AMDHD1, ANG, ANGPTL3, AOX1, APCS, APOA5, APOC1, APOC2, APOC3, APOC4-APOC2, APOF, APOH, APOM, ARG1, ASGR1, ASGR2, ASPG, BAAT, BHMT2, C2, C2orf72, C3,
C3P1, C4A, C4B, C4BPA, C4B_2, C5, C6, C8A, C8B, C8G, C9, CFB, CFH, CFHR1, CFHR2, CFHR3, CFHR4, CFHR5, CFI, CP, CPB2, CYP2B6, CYP2C19, CYP2C8, CYP2C9,
CYP2D6, CYP2E1, CYP4A11, CYP4A22, CYP4F2, CYP8B1, DPYS, EHHADH, EPHX1, F11, F12, F13B, F2, F5, F7, F9, FCN2, FGA, FGB, FGG, FGL1, FMO3, FMO5, FTCD, G6PC1,
GBP7, GCKR, GJB1, GLUD1, GLYAT, GLYCTK, GNMT, GYS2, HAO1, HAO2, HGD, HGFAC, HNF4A, HP, HPD, HPN, HPR, HPX, HRG, HSD17B6, HYAL1, INHBC, ITIH1, ITIH2, ITIH3,
ITIH4, KNG1, LPA, LRG1, MAOB, MASP2, MAT1A, MBL2, MLXIPL, MST1, MST1P2, MTND4P20, NR1H4, NR1I2, ORM1, ORM2, OTC, PAH, PCK1, PCSK6, PGLYRP2, PIPOX, PLG, PLGLB2, PON1,
POR, PROC, PRODH2, RBP4, RGN, RP11-35N6.6, RP4-608O15.3, RP5-966M1.6, SAA4, SARDH, SDS, SEC16B, SELENOP, SERPINA1, SERPINA10, SERPINA11, SERPINA3, SERPINA4, SERPINA5, SERPINA7, SERPINC1, SERPIND1, SERPINF2, SERPING1, SLC13A5,
SLC17A2, SLC22A1, SLC22A10, SLC22A7, SLC25A47, SLC2A2, SLC38A3, SLC39A14, SLCO1B1, SULT2A1, TAT, TDO2, TF, TFR2, TM4SF5, TMPRSS6, TMT1A, UGT1A1, UGT1A3, UGT1A4, UGT2B10, UGT2B4, UGT2B7, UROC1, VTN

Set: Intractable hiccups
